Organism: Rattus norvegicus
Source: Alliance of Genome Resources disease annotations
Evidence codes: IEA electronic annotation

Associated genes (1):
- Mir140 (microRNA 140): implicated via orthology, IEA based on MIR140 (Hsa)

Disease: spondyloepiphyseal dysplasia Nishimura type
A spondyloepiphyseal dysplasia characterized by disproportionate short stature with short limbs, small hands and feet, midface hypoplasia with a small nose, mild spondylar dysplasia, delayed epiphyseal ossification of the hip and knee, and severe brachydactyly with cone-shaped phalangeal epiphyses that has material basis in heterozygous gain-of-function mutation in the MIR140 gene on chromosome 16q22.1.
Identifier: DOID:0112288
Synonyms: SEDN; SPONDYLOEPIPHYSEAL DYSPLASIA MIR140 TYPE NISHIMURA
Parent terms: is a autosomal dominant disease; is a spondyloepiphyseal dysplasia
